SUMO conjugating enzyme activity
Mus musculus, Gene Ontology annotations

Isoenergetic transfer of SUMO from one protein to another via the reaction X-SUMO + Y = Y-SUMO + X, where both the X-SUMO and Y-SUMO linkages are thioester bonds between the C-terminal amino acid of SUMO and a sulfhydryl side group of a cysteine residue.

Identifier: GO:0061656
Parent terms: is a SUMO transferase activity; is a ubiquitin-like protein conjugating enzyme activity
Aspect: molecular function
Evidence codes: IBA biological aspect of ancestor; IDA direct assay; IEA electronic annotation; ISO sequence orthology

Genes annotated directly (1):
- Ube2i (ubiquitin-conjugating enzyme E2I): enables, IDA (part of protein sumoylation) PMID:9435231; IBA; IEA; ISO
